Gene set: GOBP_NEUROTROPHIN_TRK_RECEPTOR_SIGNALING_PATHWAY
Species: Homo sapiens
Database: MSigDB 2026.2.Hs, GO biological process
Description: neurotrophin TRK receptor signaling pathway
Exact source: GO:0048011

Members (18):
AGT, AGTR2, AKT1S1, BCAR1, CASP3, CYFIP1, CYFIP2, DDIT4, DOCK3, DOK5, HAP1, NGF, NTRK1, SOS1, TMEM108, WASF1, ZDHHC17, ZFYVE27
